# Im3 vs control

Organism: Homo sapiens
Source: Enrichr library Enrichr Users Contributed Lists 2020
Set type: gene lists contributed by users
Resource: https://maayanlab.cloud/Enrichr

Up-regulated or higher (130):
DUSP2, FRMD5, STAT1, CREG2, CLEC4D, GPR141, TMEM182, CKMT2, LY86, SPN, ARHGEF37, PTAFR, OAS3, CYBB, CASQ2, TLR9, SEMA4D, NRAP, STAP1, POU2F2, TXLNB, GBP2, FHOD3, NCAPG2, FGL2,
TNFSF14, LMOD2, TLR1, PTPN22, MS4A4A, CSF3R, SLC26A4, MAPK10, KLRC1, MYO1F, XIRP2, AIF1, PRKCB, TREML4, NCAPG, SYCP2, ATP8B4, CD300E, KLRK1, APOBEC1, SLC28A2, AIM2, ALDH1B1, BCL11B, PTPRO,
MYBPC3, ITGA4, ACOD1, LAIR2, TNFRSF1B, IGSF6, HPSE, LHFPL2, CD274, KLRC4, CD300LD, TNF, DTL, NLRC5, MYLK3, MYH6, MS4A7, TRIM72, TNNI3, BTLA, TCAP, PLAC8, NEURL3, TAP1, GBP7,
ASPRV1, TLR6, SRL, KLRC4-KLRK1, IGHM, IPCEF1, FGF12, SPDL1, KCNJ5, FABP3, CLEC4E, ARHGAP15, HRH2, GBP4, MMS22L, IL10RA, GBP1, TTN, CENPK, SMPX, MYOM2, LAIR1, MYL3, GPR65, CLEC12A,
ZBP1, MYO18B, LDB3, MS4A4E, PTPRC, TLR7, MEFV, CX3CR1, RASGRP1, ANKRD1, OBSCN, AOAH, SLC11A1, TBX20, GBP3, CCL2, CD244, HPGDS, LY9, CD300A, SERPINB10, MS4A14, CXCR2, THY1, GBP5,
LAT2, MYLK4, SMPDL3B, GPR132, CIITA
